Organism: Homo sapiens
Source: Enrichr library Rummagene signatures
Set type: gene sets mined from supplementary tables of open-access papers
Resource: https://rummagene.com/

Labelled up (22):
TF, HPX, C4B_2, SERPINF1, CFB, A1BG, ITIH2, C4A, C4B, HP, TTR, APOA1, SERPINA3, ALB, ITIH4, SERPINA1, C3, HPR, THBS1, FGA, FN1, APCS

Set: PMC4114130-1477-5956-12-39-S4.xls-Supplementary Table 1-Additional File 4 Table S1 - Up-regulated Nodes Deleted From Figure 4 Acute Phase Coaggulation Complement Cascade Associated
Study: PMC4114130
